Set: artery development
Species: Homo sapiens
Database: Harmonizome dataset GO Biological Process Annotations
Description: The progression of the artery over time, from its initial formation to the mature structure. An artery is a blood vessel that carries blood away from the heart to a capillary bed. (Gene Ontology, GO_0060840)
Link: http://amigo.geneontology.org/amigo/term/GO:0060840
Set type: biological process
Association: gene-biological process associations from curated gene annotations
Measurement: association by literature curation

Genes (10):
- ACVR2B (activin A receptor type 2B)
- ACVRL1 (activin A receptor like type 1)
- BMPR2 (bone morphogenetic protein receptor type 2)
- GLI3 (GLI family zinc finger 3)
- HOXA1 (homeobox A1)
- LOXL1 (lysyl oxidase like 1)
- LUZP1 (leucine zipper protein 1)
- NKX3-1 (NK3 homeobox 1)
- PKD2 (polycystin 2, transient receptor potential cation channel)
- SHH (sonic hedgehog signaling molecule)
